N-terminal peptidyl-methionine acetylation
Candidozyma auris, Gene Ontology annotations

The acetylation of the N-terminal methionine of proteins to form the derivative N-acetyl-L-methionine.

Identifier: GO:0017196
Parent terms: is a N-terminal protein amino acid acetylation; is a peptidyl-methionine modification
Aspect: biological process
Evidence codes: IEA electronic annotation

Genes annotated directly (1):
- B9J08_005343: acts upstream of or within, IEA
